Organism: Mus musculus
Source: singleCellBase
Tissue: Brain

Markers, PMID 33053343 (2):
Gata2, Gata3

Cell type: Serotonergic precursors, Brain
Papers: Molecular Fingerprint and Developmental Regulation of the Tegmental GABAergic and Glutamatergic Neurons Derived from the Anterior Hindbrain
